Organism: Candida albicans SC5314
Source: Gene Ontology annotations
Aspect: cellular component
Evidence codes: IBA biological aspect of ancestor

Genes annotated directly (1):
- CAALFM_C500790CA: part of, IBA

GO term: Nrd1 complex
A complex that functions in transcription termination of RNA polymerase II transcribed non-coding RNAs. This complex interacts with the carboxy-terminal domain (CTD) of PolII and the terminator sequences in the nascent RNA transcript. In yeast this complex consists of Nrd1p, Nab3p, and Sen1p.
Identifier: GO:0035649
Parent terms: is a protein-containing complex
